Organism: Homo sapiens
Source: Rat Genome Database Pathway Ontology annotations
Further genes annotated only to more specific terms: 317
Evidence codes: TAS traceable author statement

Genes annotated directly (1):
- CD14 (CD14 molecule): TAS PMID:15310678

Pathway: innate immune response pathway
The innate immune response - a universal and ancient form of host defense against infection - is a first line of response to various pathogens and also to damaged cells. It plays a role in stimulating adaptive immunity; molecules generated during innate responses act as second signals that can impact on both the magnitude and the nature of the adaptive response.
Identifier: PW:0000234
Parent terms: is a immune response pathway
Child terms with annotated genes: inflammatory response pathway (251); complement system pathway (70)
